# CASK (calcium/calmodulin dependent serine protein kinase)

Organism: Homo sapiens
Source: KEA3, STRING library
Content: functional partners from STRING

Associated proteins (1490):
A1BG-AS1 ABCB7 ABHD6 ABL1 ABL2 ABLIM1 ACE2 ACOT7 ACOT9 ACTN1 ACTN2 ACTN3 ACTN4 ACTR2 ACVR1 ACVR1B ACVR1C ACVR2A ACVR2B ACVRL1 ADAM10 ADAM11 ADAM12 ADAM15 ADAM18
ADAM19 ADAM2 ADAM20 ADAM21 ADAM22 ADAM23 ADAM28 ADAM29 ADAM30 ADAM32 ADAM33 ADAM7 ADAM8 ADAM9 ADAMDEC1 ADCY8 ADCY9 ADD1 ADD2 ADD3 ADGRG4 ADGRL4 AFDN AFP AGAP3
AIF1 AIF1L AIFM1 AJM1 AKAP14 AKT1 AKT2 AKT3 ALB ALDH18A1 ALG1 ALG11 ALG13 ALG1L1P ALG1L2 ALG2 ALK AMHR2 AMIGO2 AMMECR1 AMOT AMOTL1 AMOTL2 AMPH AMY1A
AMY1B AMY1C ANK1 ANK2 ANKK1 ANKS1A ANKS1B AP4M1 APBA1 APBA2 APBA3 APBB1 APBB2 APIP APLP1 APLP2 APOO APOOL APP APRT ARAF ARC ARF3 ARFGEF1 ARFGEF2
ARHGAP1 ARHGAP15 ARHGAP30 ARHGAP31 ARHGAP32 ARHGAP33 ARHGAP6 ARHGEF7 ARHGEF9 ARIH1 ARMCX5 ARR3 ARRB1 ARRB2 ARSF ASB11 ASB12 ASIP ASXL1 ATAD2 ATG4A ATG7 ATP11C ATP13A2 ATP13A3
ATP13A4 ATP13A5 ATP1B4 ATP2A3 ATP2B1 ATP2B4 ATP5F1A ATP6V1E1 ATP6V1E2 ATXN2 ATXN2L AVP AXL BAG5 BAIAP2 BCL10 BCLAF3 BCOR BCORL1 BDNF BEGAIN BIRC6 BLK BMPR1A BMPR1B
BMPR2 BMX BRAF BRS3 BRWD3 BSN BTK BUB1 CA5B CABP1 CABP2 CABP4 CABP5 CABP7 CACHD1 CACNA1A CACNA1B CACNA1C CACNA1D CACNA1E CACNA1F CACNA1G CACNA1H CACNA1I CACNA1S
CACNA2D1 CACNA2D2 CACNA2D3 CACNA2D4 CACNG2 CADM1 CALB1 CALB2 CALM1 CALM2 CALM3 CALML3 CALML4 CALML5 CALML6 CALN1 CAMK2A CAMK2B CAMK2D CAMK2G CAMK2N1 CAMK2N2 CARD10 CARD11 CARD14
CARS1 CASKIN1 CASKIN2 CASR CATSPER1 CATSPER2 CATSPER3 CATSPER4 CBL CBLB CBLC CD2AP CD2BP2 CD40LG CDAN1 CDC34 CDC42 CDC42BPA CDC42BPB CDC42BPG CDH1 CDH17 CDH2 CDH8 CDK1
CDK14 CDK15 CDK16 CDK17 CDK18 CDK2 CDK3 CDK4 CDK5 CDK6 CDK9 CDKL5 CDKN1A CDX4 CETN1 CETN2 CETN3 CFAP47 CFC1 CFC1B CFP CGN CHIC1 CHM CHP1
CHP2 CHRM1 CHRM2 CHRM3 CHRM4 CHRM5 CHRNA3 CHUK CIB1 CIB2 CIB3 CIB4 CIT CKB CKM CLCN4 CLIP4 CLMN CLXN CMPK1 CMPK2 CNKSR1 CNKSR2 CNTN2 CNTN3
CNTN4 CNTNAP1 CNTNAP2 CNTNAP3 CNTNAP3B CNTNAP4 CNTNAP5 COL22A1 COL28A1 COL4A5 COP1 COQ5 CPLX1 CPXCR1 CRB1 CRB2 CREB1 CRIP1 CRIP2 CRIP3 CRIPT CRIPTO CRMP1 CRYZL1 CSK
CSRP1 CSRP2 CSRP3 CTBP2 CTNNA1 CTNNA2 CTNNA3 CTNNAL1 CTNNB1 CTNND1 CTPS2 CTTN CUL4B CXorf38 CXorf58 CYFIP1 CYFIP2 CYLC1 CYRIB CYSLTR1 CYSLTR2 DAB2IP DACH2 DALRD3 DAPK1
DCAF12L1 DCHS2 DCLK1 DCX DDX24 DDX3X DEAF1 DGKB DGKG DHODH DIAPH2 DIPK2B DLG1 DLG2 DLG3 DLG4 DLG5 DLGAP1 DLGAP2 DLGAP3 DLGAP4 DLGAP5 DLK1 DLK2 DLL1
DLL3 DLL4 DMAC2 DMAC2L DMD DMPK DNER DPYD DPYS DPYSL2 DPYSL3 DRC8 DRP2 DSCAM DSCAML1 DSP DST DSTYK DTNA DTNB DTYMK DUSP10 DUSP29 DUSP3 DUT
DUX4 DUX4L1 DUX4L2 DUX4L3 DUX4L4 DUX4L5 DUX4L6 DUX4L7 DUX4L8 DVL1 DVL2 DVL3 DYTN EDA EDA2R EFCAB11 EFCAB13 EFCAB3 EFCAB6 EFCAB7 EFCAB9 EFEMP1 EFEMP2 EFHC2 EFNB2
EFR3A EFR3B EGF EGFL6 EGFL7 EGFL8 EGFR EGLN1 EGLN2 EHBP1 EHBP1L1 EIF1AX EIF2B3 EIF2B5 EIF2S3 ELAPOR1 ELAPOR2 ELAVL1 ELAVL2 ELAVL3 ELAVL4 ENOX2 ENTPD1 ENTPD3 ENTPD8
EPAS1 EPB41 EPB41L1 EPB41L2 EPB41L3 EPB41L4B EPB41L5 EPHA1 EPHA10 EPHA2 EPHA3 EPHA4 EPHA5 EPHA6 EPHA7 EPHA8 EPHB1 EPHB2 EPHB3 EPHB4 EPHB6 EPPK1 EPRS1 EPS8 EPS8L1
EPS8L2 EPS8L3 ERBB2 ERBB3 ERBB4 ERBIN ERC1 ERN1 ERN2 EVPL EVPLL EVX1 EXOSC10 EXOSC3 EXOSC9 EYS EZR F11R F12 FAAH2 FANCB FARP1 FARP2 FAT1 FAT4
FBLN1 FBLN2 FBLN5 FBLN7 FBN1 FBN2 FBN3 FBXL19 FBXO8 FCHO1 FCHSD2 FER FES FGD1 FGR FLII FLNA FLNB FLNC FMR1 FOXB1 FOXB2 FOXRED2 FRAS1 FRK
FRMD3 FRMD5 FRMD7 FRMD8 FRMPD3 FRMPD4 FUNDC1 FXN FXR1 FXR2 FYN GABRQ GAPDH GAPDHS GART GAS2 GAS2L1 GAS2L2 GAS2L3 GAS7 GEMIN8 GFER GIPC1 GJA1 GJD2
GK GLDN GLRA2 GLS2 GLUL GMEB1 GMEB2 GMPPA GMPPB GMPS GNB2 GNL3L GOLGA6L2 GOPC GPC4 GPHN GPR143 GPR171 GPR34 GPR37 GPR82 GPR87 GPRASP3 GPRC6A GRB2
GRIA1 GRIA2 GRIA3 GRIA4 GRID1 GRID2 GRIK1 GRIK2 GRIK3 GRIK4 GRIK5 GRIN1 GRIN2A GRIN2B GRIN2C GRIN2D GRIN3A GRIN3B GRIP1 GRIP2 GRM1 GRM2 GRM3 GRM4 GRM5
GRM6 GRM7 GRM8 GRPR GSK3A GSK3B GSR GSTA1 GSTA2 GSTA3 GSTA4 GSTA5 GSTM1 GSTM2 GSTM3 GSTM4 GSTM5 GTPBP6 GUCA1A GUCA1B GUCA1C GUCY2F GUF1 GUK1 GYS1
GYS2 HABP2 HASPIN HCCS HCK HCN1 HCN2 HCN3 HCN4 HDDC3 HDX HGFAC HGS HIF1A HIF3A HMCN2 HOMER1 HOMER2 HPCA HPCAL1 HPCAL4 HPGDS HPRT1 HRAS HRH1
HS3ST5 HS3ST6 HTR2C HTR6 HTRA3 HUWE1 ID1 ID3 IGBP1 IGF1R IGSF5 IKBKB IKBKE IL13RA1 IL1RAPL1 IL1RAPL2 IL3RA ILK INS INSR INSRR INTS1 IPMK IPPK IQGAP1
IRAK1 IRAK2 IRAK3 IRAK4 ISCA1 ITGB1 ITGB2 ITGB3 ITGB4 ITK ITPA ITSN1 ITSN2 JADE3 JAG1 JAG2 JAK1 JAK2 JAK3 JAKMIP1 JAM2 JAM3 JAML JUP KARS1
KAZN KCNA1 KCNA10 KCNA2 KCNA3 KCNA4 KCNA5 KCNA6 KCNA7 KCNB1 KCNB2 KCNC1 KCNC2 KCNC3 KCNC4 KCND1 KCND2 KCND3 KCNF1 KCNG1 KCNG2 KCNG3 KCNG4 KCNH1 KCNH2
KCNH3 KCNH4 KCNH5 KCNH6 KCNH7 KCNH8 KCNIP1 KCNIP2 KCNIP3 KCNIP4 KCNJ12 KCNJ18 KCNJ2 KCNJ4 KCNMA1 KCNQ1 KCNQ2 KCNQ3 KCNQ4 KCNQ5 KCNS1 KCNS2 KCNS3 KCNU1 KCNV1
KCNV2 KDM6A KDM6B KDM7A KHDRBS3 KIAA1210 KIAA1614 KIAA2012 KIF12 KIF13A KIF13B KIF15 KIF17 KIF1A KIF1B KIF21A KIF26A KIF26B KIF3A KIF3B KIF3C KIF4A KIF5A KIF5B KIF5C
KIF6 KIF9 KIRREL1 KIRREL3 KLF8 KLHL15 KLHL2 KLHL4 KRABD4 KRAS KSR1 KSR2 LAMP2 LARP1B LARP4 LARP4B LARP6 LCK LCP1 LGALS4 LGR4 LGSN LHFPL1 LIMA1 LIMD2
LIMK1 LIMK2 LIMS2 LIN7A LIN7B LIN7C LIN9 LLGL1 LLGL2 LMTK2 LNX1 LONRF2 LONRF3 LRFN4 LRFN5 LRGUK LRIT1 LRIT3 LRRC4C LRRC52 LRRC7 LRRK1 LRRK2 LRRTM1 LRRTM2
LRRTM4 LTBP1 LTBP2 LTBP3 LTBP4 LTK LYN MACF1 MADD MAGEC3 MAGEE2 MAGI1 MAGI2 MAGI3 MALRD1 MALT1 MAMDC4 MAOA MAOB MAP1A MAP1B MAP1S MAP2K2 MAP3K10 MAP3K11
MAP3K20 MAP3K21 MAP3K7 MAP3K9 MAP7D3 MAPK1 MAPK11 MAPK12 MAPK13 MAPK14 MAPK15 MAPK3 MAPK4 MAPK6 MAPK7 MAPK8 MAPK8IP3 MARS1 MATK MATN1 MATN2 MATN3 MATN4 MBP MBTPS2
MCF2 MCTS1 MED12 MED14 MEF2A MERTK MET METTL1 MGAM MIB1 MIB2 MICAL1 MICAL2 MICAL3 MICALL1 MICALL2 MID2 MIXL1 MLKL MLX MNMIP1 MOCS3 MON2 MORC4 MOS
MOSPD1 MOSPD2 MPDZ MPP1 MPP2 MPP3 MPP4 MPP7 MRPL2 MRPL21 MRPL9 MRPS15 MRPS7 MSL3 MSN MST1R MTFMT MTMR8 MTREX MUSK MYBPHL MYL1 MYL10 MYL11 MYL12A
MYL12B MYL2 MYL3 MYL4 MYL5 MYL6 MYL6B MYL7 MYL9 MYO3A MYO3B MYO6 NAE1 NALCN NBR1 NCALD NCAM1 NCKAP1 NCR3 NCS1 NDE1 NDEL1 NDUFAB1 NDUFB10 NECTIN2
NEDD1 NEK2 NELL1 NELL2 NEURL1 NEURL1B NEURL2 NEURL3 NEURL4 NF1 NF2 NFATC2IP NHERF1 NHERF2 NHS NIPSNAP1 NIPSNAP2 NKAP NKRF NLGN1 NLGN2 NLGN3 NLGN4X NME8 NOTCH1
NOTCH2 NOTCH2NLA NOTCH3 NOTCH4 NOX1 NPAS1 NPAS3 NPHS1 NPHS2 NPNT NPSR1 NRAS NRCAM NRSN1 NRXN1 NRXN2 NRXN3 NSL1 NTN4 NTNG1 NTRK1 NTRK2 NTRK3 NUDT16L1 NXF5
NXPH3 NXT2 NYX OCLN OCM OCM2 OCRL OGT OLFML3 OPHN1 OTC OXCT2 P2RX3 P2RX7 P2RY10 PABIR3 PACSIN3 PAICS PAK3 PALS1 PALS2 PAPLN PARD3 PARD6A PARD6B
PARD6G PARP1 PARP2 PARP3 PARP4 PARVA PARVB PASK PATJ PAX3 PAX4 PAX6 PAX7 PBK PCDH11X PCDH12 PCDH19 PCDH9 PCLO PCM1 PCP2 PCSK2 PCYT1B PDHA1 PDZD11
PDZD2 PDZD8 PFKFB1 PHAF1 PHEX PHF6 PHKA2 PHLPP2 PHOX2A PHOX2B PI4KA PI4KB PICALM PICK1 PIDD1 PIGA PIGN PIK3C2A PIK3C2B PIK3CA PIK3CB PIK3CD PIK3CG PIN4 PIP5K1C
PKDCC PLCB1 PLCB2 PLCB3 PLCB4 PLEC PLEKHA7 PLEKHG5 PLIN1 PLS1 PLS3 PNMA8B PODXL POGZ POLA1 POLR1C POLR2C POLR2F POU3F3 PPAT PPEF1 PPFIA1 PPFIA2 PPFIA3 PPFIA4
PPIE PPL PPM1B PPP1R10 PPP1R11 PPP1R14C PPP1R2 PPP1R3B PPP1R3C PPP1R3D PPP1R3E PPP1R8 PPP1R9A PPP1R9B PPP3CA PPP3CB PPP3CC PPP3R1 PPP3R2 PPT1 PPT2 PRDX4 PRKACG PRKCA PRKCB
PRKCG PRKCI PRKCZ PRKN PRPS2 PSMA2 PSMD10 PSTPIP2 PTCHD1 PTEN PTGS2 PTK2 PTK2B PTK6 PTK7 PTPDC1 PTPN13 PTPN23 PTPRB PTPRG PTPRJ PTPRK PTPRM PTPRQ PTPRT
PTTG1IP PUDP PVALB PVR RAB11A RAB3A RAB7A RAB9A RACGAP1 RAF1 RAP2C RAPGEF6 RARS1 RARS2 RASA2 RASA3 RASA4 RASA4B RASAL1 RBBP7 RBM10 RBM41 RBMX RBMX2 RCN1
RCVRN RDX RELN REPS2 RFK RGS12 RHBDL3 RHOA RHOB RIMBP2 RIMS1 RIMS2 RIMS3 RIPK1 RIPK2 RIPK3 RIPK4 RLIM RNASEL RNF11 RNF20 RNF40 ROCK1 ROCK2 ROR1
ROR2 ROS1 RP1 RP2 RPGR RPH3A RPL23 RPL37 RPL8 RPS11 RPS13 RPS18 RPS5 RPS6KA3 RPS6KA6 RRAGB RRAS2 RTL9 RUNX1 RWDD2A RYK RYR1 RYR2 RYR3 SAE1
SAG SAMD11 SARM1 SASH1 SCGN SCN10A SCN11A SCN1A SCN2A SCN3A SCN4A SCN5A SCN7A SCN8A SCN9A SCRIB SCUBE1 SCUBE2 SCUBE3 SDC1 SDC2 SDC3 SDC4 SDCBP SEC23IP
SEPTIN5 SETD3 SETD4 SGCD SH3BGR SH3BGRL SH3KBP1 SH3PXD2B SHANK1 SHANK2 SHMT1 SHMT2 SHROOM4 SIAE SIM1 SIM2 SIPA1L1 SLC16A6 SLC18A2 SLC25A14 SLC25A43 SLC37A3 SLC5A7 SLC6A12 SLC9A7
SMARCA1 SMTN SMTNL1 SMTNL2 SNAP25 SNAP29 SNAP91 SNCAIP SNED1 SNTA1 SNTB1 SNTB2 SNTG1 SNX12 SOD2 SOS1 SOS2 SPATA2 SPATA21 SPECC1 SPECC1L SPEN SPIN3 SPTAN1 SPTB
SPTBN1 SPTBN2 SPTBN4 SPTBN5 SQSTM1 SRC SRF SRMS SRP54 SRPK2 SRPRA ST6GAL2 STAG2 STEEP1 STK24 STK25 STK26 STK40 STX11 STX19 STX1A STX1B STX2 STX3 STX4
STXBP1 STXBP5 STXBP5L STXBP6 STYK1 STYXL2 SUCNR1 SUCO SUMO1 SUMO2 SUMO3 SUMO4 SUSD1 SVEP1 SYAP1 SYK SYN1 SYN2 SYN3 SYNE1 SYNE2 SYNGAP1 SYP SYT1 SYTL4
SYTL5 TAB3 TAF7L TAMALIN TANC1 TAS1R1 TAS1R2 TAS1R3 TBC1D8B TBCE TBK1 TBL1X TBL1XR1 TBR1 TCF23 TCN1 TEC TEN1-CDK3 TENM1 TENT5D TESC TESK1 TESK2 TEX11 TGFBR1
TGFBR2 THOC2 THSD4 TIAM1 TIMD4 TJP1 TJP2 TJP3 TLR7 TM9SF2 TMA7 TMBIM6 TMCO2 TMEM164 TMEM54 TMEM67 TNIK TNNC1 TNNC2 TNNI3K TPCN1 TPCN2 TPI1 TPO TPSD1
TRAPPC2 TRAPPC4 TRIM23 TRIM34 TRIO TRIT1 TRMT2B TRMU TRPC5 TRRAP TSEN2 TSEN34 TSEN54 TSPOAP1 TSPYL2 TSR2 TSTD1 TTC28 TUBA1A TXK TXLNG TYK2 TYMS TYR TYRO3
UBA1 UBA2 UBA3 UBA5 UBA6 UBA7 UBE2A UBE2B UBE2C UBE2D1 UBE2D2 UBE2D3 UBE2D4 UBE2E1 UBE2E2 UBE2E3 UBE2G1 UBE2I UBE2J1 UBE2K UBE2L3 UBE2L6 UBE2N UBE2O UBE2R2
UBE2S UBE2T UBE2U UBE2W UBE2Z UBQLN2 UCK1 UCK2 UCKL1 UIMC1 UMPS UNC119 UNC13A UNC13B UPF3B UPRT USH2A USP11 USP32 USP9X UTP14A UTRN VAC14 VAMP2 VANGL1
VANGL2 VCL VPS28 VRK1 VRK3 VSIG1 VSNL1 VSX1 VSX2 VWA1 VWCE VWDE WASL WDR17 WDR38 WDR44 WDR55 WHRN WWC3 XIAP YARS1 YBX3 YES1 YIF1B YIPF6
ZAP70 ZC4H2 ZDHHC15 ZDHHC9 ZEB1 ZEB2 ZFX ZMPSTE24 ZNF157 ZNF280C ZNF41 ZNF414 ZNF711 ZNF785 ZRSR2
